# BL6632 (FOXK1)

Organism: Homo sapiens
Source: Harmonizome dataset NURSA Protein Complexes
Set type: protein complex
Association: protein-protein complex associations by identification of protein in complex recovered using IP-MS
Measurement: protein complex by immuno-precipitation followed by mass spectrometry

Genes (150):
- POLR1G (RNA polymerase I subunit G)
- AGGF1 (angiogenic factor with G-patch and FHA domains 1)
- HSPA1L (heat shock protein family A (Hsp70) member 1 like)
- CARMIL3 (capping protein regulator and myosin 1 linker 3)
- TUBA1B (tubulin alpha 1b)
- HSPA1B (heat shock protein family A (Hsp70) member 1B)
- GPS2 (G protein pathway suppressor 2)
- BRMS1L (BRMS1 like transcriptional repressor)
- EHD2 (EH domain containing 2)
- PCBP2 (poly(rC) binding protein 2)
- CDC5L (cell division cycle 5 like)
- KIF26B (kinesin family member 26B)
- ZHX3 (zinc fingers and homeoboxes 3)
- RPS4X (ribosomal protein S4 X-linked)
- NCOR2 (nuclear receptor corepressor 2)
- RFC4 (replication factor C subunit 4)
- EPPK1 (epiplakin 1)
- RBBP4 (RB binding protein 4, chromatin remodeling factor)
- GTF3C2 (general transcription factor IIIC subunit 2)
- ING1 (inhibitor of growth family member 1)
- KXD1 (KxDL motif containing 1)
- GIMAP8 (GTPase, IMAP family member 8)
- SAP130 (Sin3A associated protein 130)
- RFC2 (replication factor C subunit 2)
- HNRNPA1 (heterogeneous nuclear ribonucleoprotein A1)
- MAX (MYC associated transcriptional regulator X)
- SAP30L (SAP30 like)
- OGT (O-linked N-acetylglucosamine (GlcNAc) transferase)
- TBL1Y (transducin beta like 1 Y-linked)
- POLR1C (RNA polymerase I and III subunit C)
- CIC (capicua transcriptional repressor)
- TUBA4A (tubulin alpha 4a)
- RAVER1 (ribonucleoprotein, PTB binding 1)
- NCOR1 (nuclear receptor corepressor 1)
- HNRNPC (heterogeneous nuclear ribonucleoprotein C)
- RPL23A (ribosomal protein L23a)
- SPEN (spen family transcriptional repressor)
- EIF4A3 (eukaryotic translation initiation factor 4A3)
- HNRNPK (heterogeneous nuclear ribonucleoprotein K)
- TRIO (trio Rho guanine nucleotide exchange factor)
- ARID4A (AT-rich interaction domain 4A)
- HSPA8 (heat shock protein family A (Hsp70) member 8)
- RPL8 (ribosomal protein L8)
- ANKRD62 (ankyrin repeat domain 62)
- EXOSC3 (exosome component 3)
- H2BC10 (H2B clustered histone 10)
- BPIFA1 (BPI fold containing family A member 1)
- RPS27A (ribosomal protein S27a)
- RUVBL2 (RuvB like AAA ATPase 2)
- ZC3H7B (zinc finger CCCH-type containing 7B)
- HSPB1 (heat shock protein family B (small) member 1)
- HSPA5 (heat shock protein family A (Hsp70) member 5)
- YWHAQ (tyrosine 3-monooxygenase/tryptophan 5-monooxygenase activation protein theta)
- ACTB (actin beta)
- TAF10 (TATA-box binding protein associated factor 10)
- PKP3 (plakophilin 3)
- ELOA (elongin A)
- TUBB6 (tubulin beta 6 class V)
- ING2 (inhibitor of growth family member 2)
- RBBP7 (RB binding protein 7, chromatin remodeling factor)
- BORCS5 (BLOC-1 related complex subunit 5)
- DSP (desmoplakin)
- GTF2I (general transcription factor IIi)
- MATR3 (matrin 3)
- MNT (MAX network transcriptional repressor)
- TUBB4B (tubulin beta 4B class IVb)
- JUP (junction plakoglobin)
- SP1 (Sp1 transcription factor)
- RIF1 (replication timing regulatory factor 1)
- RBM39 (RNA binding motif protein 39)
- HNRNPH3 (heterogeneous nuclear ribonucleoprotein H3)
- BRMS1 (BRMS1 transcriptional repressor and anoikis regulator)
- FOXK1 (forkhead box K1)
- KIF23 (kinesin family member 23)
- GATAD1 (GATA zinc finger domain containing 1)
- ALDOB (aldolase, fructose-bisphosphate B)
- SIN3A (SIN3 transcription regulator family member A)
- NPM1 (nucleophosmin 1)
- HNRNPD (heterogeneous nuclear ribonucleoprotein D)
- ACTL6A (actin like 6A)
- AKAP9 (A-kinase anchoring protein 9)
- YWHAE (tyrosine 3-monooxygenase/tryptophan 5-monooxygenase activation protein epsilon)
- ACTC1 (actin alpha cardiac muscle 1)
- GATAD2B (GATA zinc finger domain containing 2B)
- HDAC3 (histone deacetylase 3)
- TUBA3E (tubulin alpha 3e)
- CNTNAP2 (contactin associated protein 2)
- CDK9 (cyclin dependent kinase 9)
- RPS3 (ribosomal protein S3)
- HNRNPU (heterogeneous nuclear ribonucleoprotein U)
- HSP90AB1 (heat shock protein 90 alpha family class B member 1)
- HRNR (hornerin)
- CNTN2 (contactin 2)
- RUVBL1 (RuvB like AAA ATPase 1)
- PTBP1 (polypyrimidine tract binding protein 1)
- SAP30 (Sin3A associated protein 30)
- INO80 (INO80 complex ATPase subunit)
- HMG20B (high mobility group 20B)
- SEPTIN2 (septin 2)
- DSG1 (desmoglein 1)
- WDR5 (WD repeat domain 5)
- ANKRD11 (ankyrin repeat domain 11)
- RPL11 (ribosomal protein L11)
- MMRN1 (multimerin 1)
- HDAC1 (histone deacetylase 1)
- RFC3 (replication factor C subunit 3)
- CYP4Z1 (cytochrome P450 family 4 subfamily Z member 1)
- SNAPIN (SNAP associated protein)
- WDR82 (WD repeat domain 82)
- DCD (dermcidin)
- SUDS3 (SIN3A corepressor complex component SDS3)
- PDE3A (phosphodiesterase 3A)
- PCMT1 (protein-L-isoaspartate (D-aspartate) O-methyltransferase)
- TBL1XR1 (TBL1X/Y related 1)
- YWHAB (tyrosine 3-monooxygenase/tryptophan 5-monooxygenase activation protein beta)
- BAP1 (BRCA1 associated deubiquitinase 1)
- CEP83 (centrosomal protein 83)
- RCOR1 (REST corepressor 1)
- U2AF2 (U2 small nuclear RNA auxiliary factor 2)
- H2AC8 (H2A clustered histone 8)
- FOXK2 (forkhead box K2)
- HSPA9 (heat shock protein family A (Hsp70) member 9)
- ZNF395 (zinc finger protein 395)
- DNM2 (dynamin 2)
- HNRNPM (heterogeneous nuclear ribonucleoprotein M)
- HDAC2 (histone deacetylase 2)
- RPS3A (ribosomal protein S3A)
- FIP1L1 (factor interacting with PAPOLA and CPSF1)
- TBL1X (transducin beta like 1 X-linked)
- DDB1 (damage specific DNA binding protein 1)
- LMNA (lamin A/C)
- MDC1 (mediator of DNA damage checkpoint 1)
- BPIFB1 (BPI fold containing family B member 1)
- PNPT1 (polyribonucleotide nucleotidyltransferase 1)
- AHNAK (AHNAK nucleoprotein)
- ARID4B (AT-rich interaction domain 4B)
- TUBB (tubulin beta class I)
- DNAH5 (dynein axonemal heavy chain 5)
- YWHAG (tyrosine 3-monooxygenase/tryptophan 5-monooxygenase activation protein gamma)
- NUMA1 (nuclear mitotic apparatus protein 1)
- HCFC1 (host cell factor C1)
- ASXL1 (ASXL transcriptional regulator 1)
- TFAP4 (transcription factor AP-4)
- KDM1A (lysine demethylase 1A)
- YWHAZ (tyrosine 3-monooxygenase/tryptophan 5-monooxygenase activation protein zeta)
- CSTA (cystatin A)
- RARS1 (arginyl-tRNA synthetase 1)
- VIM (vimentin)
- COPZ1 (coat protein complex I subunit zeta 1)
- BLOC1S2 (biogenesis of lysosomal organelles complex 1 subunit 2)
